ITGA6-AS1
Homo sapiens, Enrichr library lncHUB lncRNA Co-Expression

Set type: genes whose expression correlates most with the named gene across public RNA-seq samples
Resource: https://amp.pharm.mssm.edu/lnchub/

Genes (100):
CERS3 FAT2 MICALL1 SACK1B PANX1 SLC10A6 KRT6B TP63 SAMD9 TNFRSF10A FSCN1 DSC2 BMAL2 DSC3 AMMECR1 TCF20 LAMB3 TUBA4A NRG1 CDCP1 SH3RF2 MEAK7 DSG3 FAT1 MYO1B
ITGA6 KRT14 NECTIN1 ZFP91-CNTF PKP3 ULBP3 PERP DENND2C MAPKBP1 KRT6A KLF7 FHIP1A PGAM4 GJB5 DUSP7 ITGB4 DDX21 CDH3 PLEC ITGA2 SERPINB5 IFFO2 LAD1 PKP1 BNC1
EFNB1 THSD1 COL17A1 TRIM29 PTGFRN UBA6 HTR7 ZDHHC5 KRT5 PLEK2 CMIP SLC7A1 SOWAHC TNS4 KRT6C GJB6 MAPK6 RPS6KA4 PTBP3 TMEM154 AHNAK2 KRT76 KRT16 LUZP1 SACK1G
NDFIP2 SACK1H ENTPD7 HEPHL1 TENM2 CLCA2 LIMA1 FGFBP1 ATP10D GJB3 DSP N4BP1 SFN FERMT1 GJB2 JAG1 LAMC2 ADGRF4 SLC38A2 LAMA3 KRT75 TMOD3 BICD2 RCOR1 SLC2A1
